# pupation

Organism: Drosophila melanogaster
Source: Gene Ontology annotations
Aspect: biological process
Evidence codes: IEP expression pattern; IMP mutant phenotype

The act of becoming a pupa, a resting stage in the life cycle of organisms with complete metamorphosis. This event marks the end of the prepupal period and the beginning of the pupal period.

Genes annotated directly (9):
- Blimp-1 (Blimp-1): involved in, IMP PMID:27226323
- CG33557 (uncharacterized protein): involved in, IMP PMID:39312662
- crc (cryptocephal): involved in, IMP PMID:10924469
- Cyp18a1 (Cytochrome P450 18a1): involved in, IMP PMID:21145504
- ftz-f1 (ftz transcription factor 1): involved in, IMP PMID:21145504; IMP PMID:27226323
- jb (jean-baptiste): involved in, IMP PMID:24221639
- shd (shade): involved in, IMP PMID:27226323
- tap (target of Poxn): involved in, IMP PMID:39312662
- Ude (Uracil-DNA degrading factor): involved in, IEP PMID:17306761

Identifier: GO:0035074
Synonyms: head eversion; prepupal-pupal transition
Parent terms: is a multicellular organismal process; part of pupal development
